Adult Pancreatic Cancer
Rattus norvegicus, Rat Genome Database disease ontology annotations

Identifier: DOID:9001009
Parent terms: is a pancreatic cancer; is a carcinoma
Evidence codes: ISO sequence orthology

Genes annotated directly (1):
- Ahr (aryl hydrocarbon receptor): ISO from CTD PMID:12203118
